Organism: Xenopus tropicalis
Source: Alliance of Genome Resources disease annotations
Evidence codes: IEA electronic annotation

Associated genes (1):
- gdap1 (ganglioside induced differentiation associated protein 1): implicated via orthology, IEA based on GDAP1 (Hsa)

Disease: Charcot-Marie-Tooth disease type 4A
A Charcot-Marie-Tooth disease type 4 that has material basis in mutation in the gene encoding ganglioside-induced differentiation-associated protein-1 (GDAP1) on chromosome 8q21.
Identifier: DOID:0110185
Synonyms: Charcot-Marie-Tooth disease, demyelinating, autosomal recessive, type 4A; Charcot-Marie-Tooth disease, demyelinating, type 4A; Charcot-Marie-Tooth neuropathy type 4A; CMT4A
Parent terms: is a Charcot-Marie-Tooth disease type 4; is a autosomal recessive disease
